PSMA5 (Homo sapiens): relations recorded in MSigDB transcription factor motif sets

PSMA5 has its expression controlled by AHR; ELK1; IRF1; JUN; LEF1; MAFG; SP1; STAT1; STAT2; TFCP2.